neurotransmitter response variant
Caenorhabditis elegans, WormBase phenotype annotations

Animals exhibit variations in their response to a specific neurotransmitter compared to that observed in control animals.

Identifier: WBPhenotype:0002399
Parent terms: is a chemical response variant

Genes whose perturbation gives this phenotype (2):
- avr-15 (Ig-like domain-containing protein;Neurotransmitter-gated ion-channel transmembrane domain-containing protein): (allele) WBPaper00003954
- lgc-55 (Ligand-Gated ion Channel): (allele) WBPaper00033406; (allele) WBPaper00048522
